# abnormal blastocyst formation

Organism: Mus musculus (genes given as human orthologs)
Source: Harmonizome dataset MPO Gene-Phenotype Associations
Set type: phenotype
Association: gene-phenotype associations from phenotyping studies of knockout mice
Measurement: association by various assays depending on phenotype

atypical formation of a blastocyst from a solid ball of cells known as a morula, including anomalies in the formation of a fluid-filled cavity (blastocoele) and/or initiation of inner cell mass and trophectoderm differentiation (Mammalian Phenotype Ontology, MP_0012128)

Genes (27):
AATF BIRC5 CDH1 CTNNA1 EMG1 FBXO5 FGFR2 GNL3 HNF1B INCENP ITGB1 KLF5 LAMA1 MYBBP1A NOC3L PCYT1A PIKFYVE PLCB3 POLR1B POMT2 RPL38 SERPINB5 SMN1 SRSF3 TEAD4
UBA3 WDR36

Link: http://www.informatics.jax.org/searches/Phat.cgi?id=MP:0012128
